Organism: Caenorhabditis elegans
Source: WormEnrichr library Coexpression Predicted GO Biological Process 2018
Set type: genes predicted for the term from their co-expression with genes already linked to it

Genes (199):
aagr-1, aagr-2, aat-4, aat-6, abce-1, abhd-3.2, abt-4, AC3.5, acdh-1, acl-7, acox-1.2, acox-1.4, acox-1.5, acs-1, act-5, adt-2, ahcy-1, alp-1, aman-3, amt-4, anp-1, apy-1, aqp-7, asb-2, asg-2,
asp-1, asp-2, asp-3, asp-5, atad-3, B0303.11, bas-1, bcat-1, bckd-1B, bli-3, C01B10.3, C14H10.3, C18B2.5, C26B9.5, C31H5.6, C38H2.2, C45E5.1, C49C3.9, catp-7, cept-1, cnnm-2, copa-1, copb-1, copg-1, coq-8,
cpr-4, cpr-5, cpr-6, cpz-2, csq-1, ctsa-1.1, ctsa-2, ctsa-3.1, cyc-1, cyp-35A2, dhcr-24, dhs-28, dpy-13, dpy-4, dpy-5, dpyd-1, drd-1, ech-5, ech-7, eelo-2, elo-1, elo-2, elo-3, elo-5, elo-6,
erfa-1, erm-1, ets-4, F09E5.3, F32H5.1, F35C8.5, F56F10.1, fars-1, fat-4, fat-6, fce-1, folt-2, fshr-1, gas-1, gba-1, gba-4, gcp-2.1, gcy-12, gly-5, got-1.2, grd-5, gsnl-1, gta-1, haao-1, haf-4,
haf-9, hpd-1, hphd-1, hpo-29, hpo-8, hsp-60, hyl-2, inx-16, itr-1, K02F3.2, K12H4.7, kat-1, kcc-1, klf-1, ldp-1, let-754, lev-11, lipl-5, lon-3, lon-8, ltah-1.2, lys-1, mans-2, men-1, mlc-1,
mppa-1, mrp-3, mrps-15, mxl-3, nas-37, nduf-9, ndus-8, nhx-2, nhx-8, nkb-3, nspg-6, nstp-2, nuo-5, oatr-1, pcp-1, pcp-2, pcp-3, pcp-4, pept-1, pgm-1, pgp-3, phb-1, pmt-1, pmt-2, pod-2,
pph-5, prdh-1, R07E3.1, R09F10.1, R102.4, rhr-1, rpl-6, rps-4, rps-8, rpsa-1, sec-23, slc-36.2, sma-5, smp-2, spg-7, spl-1, sptl-1, sqt-1, sqt-2, srdh-1, srf-3, strt-10, T02G5.7, T16G12.1, T25B9.9,
tdo-2, tmem-135, tnt-2, tpi-1, trak-1, tsn-1, tufm-1, unc-27, vha-12, vha-16, vha-20, vha-4, vha-6, W03D8.8, wars-1, Y16B4A.2, Y32F6A.4, Y41D4A.4, Y47G6A.19, Y7A5A.1, ZC434.9, zip-3, zipt-13, zipt-2.1

Gene set: fatty acid elongation, unsaturated fatty acid (GO:0019368)
